GO term: maintenance of transcriptional fidelity during transcription elongation by RNA polymerase II
Species: Aspergillus nidulans FGSC A4
Database: Gene Ontology annotations
Description: Suppression of the occurrence of transcriptional errors, such as substitutions and/or insertions of nucleotides that do not correctly match the template base, during the process of transcription elongation from an RNA polymerase II promoter.
Identifier: GO:0001193
Synonyms: maintenance of transcriptional fidelity during DNA-dependent transcription elongation from RNA polymerase II promoter; maintenance of transcriptional fidelity during DNA-templated transcription elongation from RNA polymerase II promoter
Parent terms: is a maintenance of transcriptional fidelity during transcription elongation; part of transcription elongation by RNA polymerase II
Aspect: biological process
Evidence codes: IEA electronic annotation

Genes annotated directly (1):
- ANIA_04861 (transcription elongation factor DST1): involved in, IEA
